Organism: Homo sapiens
Source: GTRD 20.06 (part 4 of 4)
Method: at least one ChIP-seq meta-cluster of the factor in the promoter, -1000 to +100 bp from the transcription start site

Bound genes, continued:
RCOR3, RCSD1, RDH10, RDH11, RDH13, RDH5, RDM1P5, RDUR, RDX, RECK, RECQL, REEP2, REEP4, REEP5, REL, REL-DT, RELA, RELB, RELL1, RELT, REPIN1, RER1, RERE, RERGL, RESF1,
REST, RETREG1, RETREG2, RETREG3, REV1, REV3L, REX1BD, REXO2, REXO4, REXO5, RFC1, RFC2, RFC3, RFESD, RFFL, RFKP6, RFNG, RFPL3S, RFWD3, RFX2, RFX5, RFXANK, RFXAP, RGL2, RGMB,
RGP1, RGS12, RGS2, RGS20, RGS3, RGS4, RGS5, RGS6, RGS9, RHBDD2, RHBDF1, RHBDF2, RHCE, RHCG, RHEB, RHNO1, RHOBTB2, RHOBTB3, RHOC, RHOF, RHOG, RHOH, RHOJ, RHOQ, RHOT1,
RHOT2, RHPN1-AS1, RIBC1, RIC1, RIC8B, RIGI, RIIAD1, RILPL2, RIMBP2, RIMKLA, RIMKLB, RIMS1, RIMS2, RIMS3, RIN1, RIN2, RING1, RINT1, RIOX1, RIOX2, RIPK2, RIPOR1, RITA1, RLBP1, RLIMP1,
RMC1, RMDN1, RMDN2, RMDN3, RMI1, RMI2, RMND5B, RMP24, RMP64, RMRP, RN7SKP107, RN7SKP11, RN7SKP175, RN7SKP192, RN7SKP222, RN7SKP292, RN7SKP32, RN7SKP82, RN7SL1, RN7SL116P, RN7SL145P, RN7SL197P, RN7SL2, RN7SL228P, RN7SL3,
RN7SL350P, RN7SL370P, RN7SL419P, RN7SL444P, RN7SL452P, RN7SL471P, RN7SL503P, RN7SL521P, RN7SL587P, RN7SL629P, RN7SL638P, RN7SL644P, RN7SL672P, RN7SL688P, RN7SL77P, RN7SL822P, RN7SL851P, RNA5SP144, RNA5SP146, RNA5SP18, RNA5SP21, RNA5SP221, RNA5SP240, RNA5SP255, RNA5SP256,
RNA5SP270, RNA5SP283, RNA5SP308, RNA5SP323, RNA5SP339, RNA5SP425, RNA5SP441, RNA5SP478, RNA5SP482, RNA5SP528, RNA5SP53, RNA5SP79, RNA5SP85, RNASE11, RNASE11-AS1, RNASE4, RNASEH2C, RNASET2, RND1, RND2, RND3, RNF10, RNF103, RNF103-CHMP3, RNF11,
RNF111, RNF112, RNF113A, RNF114, RNF115, RNF121, RNF130, RNF139, RNF139-DT, RNF14, RNF141, RNF144A, RNF145, RNF146, RNF149, RNF167, RNF168, RNF169, RNF175, RNF182, RNF187, RNF213, RNF214, RNF215, RNF216,
RNF220, RNF32, RNF32-DT, RNF38, RNF4, RNF40, RNF44, RNF6, RNFT1, RNFT1-DT, RNFT2, RNGTT, RNH1, RNMT, RNPC3, RNPC3-DT, RNPEP, RNPS1, RNU1-32P, RNU1-44P, RNU1-54P, RNU1-55P, RNU1-8P, RNU11, RNU12,
RNU2-10P, RNU2-17P, RNU2-2, RNU4-15P, RNU4-2, RNU4-50P, RNU4-66P, RNU4ATAC, RNU4ATAC7P, RNU5A-4P, RNU5B-1, RNU5E-6P, RNU6-1006P, RNU6-1010P, RNU6-1113P, RNU6-1148P, RNU6-1175P, RNU6-1177P, RNU6-11P, RNU6-1257P, RNU6-1322P, RNU6-1332P, RNU6-2, RNU6-210P, RNU6-263P,
RNU6-32P, RNU6-392P, RNU6-410P, RNU6-500P, RNU6-541P, RNU6-582P, RNU6-588P, RNU6-639P, RNU6-652P, RNU6-759P, RNU6-781P, RNU6-8, RNU6-821P, RNU6-826P, RNU6-842P, RNU6-9, RNU6-901P, RNU6-92P, RNU6-952P, RNU6-971P, RNU6-978P, RNU6-998P, RNU6ATAC, RNU7-124P, RNU7-134P,
RNU7-154P, RNU7-27P, RNVU1-14, RNVU1-15, RNVU1-19, RNY1P14, RO60, ROBO1, ROCK1, ROCK2, ROM1, ROMO1, ROR1, ROR2, RORA-AS2, ROSSALIND, RP1, RP9, RP9P, RPAP2, RPGR, RPL10, RPL10P11, RPL13, RPL13P,
RPL13P5, RPL14, RPL14P3, RPL17, RPL17-C18orf32, RPL18A, RPL19, RPL21P10, RPL21P122, RPL21P14, RPL21P49, RPL21P8, RPL23AP16, RPL23AP42, RPL23AP7, RPL23AP79, RPL23AP92, RPL26L1, RPL26L1-AS1, RPL26P25, RPL26P26, RPL27, RPL27A, RPL3, RPL30,
RPL30P5, RPL30P9, RPL31, RPL31P2, RPL31P31, RPL31P55, RPL34, RPL34-DT, RPL35P10, RPL36AL, RPL36AP41, RPL36AP46, RPL37, RPL37P14, RPL37P5, RPL37P6, RPL38, RPL39L, RPL3L, RPL4, RPL41, RPL6, RPL7, RPL7A, RPL7AP31,
RPL7P5, RPL9, RPLP1, RPN1, RPN2, RPP21, RPP38, RPP38-DT, RPPH1, RPRD1A, RPRM, RPS10, RPS10-NUDT3, RPS12P18, RPS13, RPS13P1, RPS15, RPS15A, RPS15AP37, RPS15P7, RPS16, RPS17, RPS19, RPS2, RPS20,
RPS20P28, RPS20P31, RPS20P9, RPS21-DT, RPS23, RPS23P3, RPS24, RPS24P4, RPS26, RPS26P22, RPS27, RPS27L, RPS29, RPS2P57, RPS3, RPS3A, RPS3AP29, RPS4XP14, RPS4XP16, RPS5, RPS6KA1, RPS7, RPS8, RPS9, RPSAP29,
RPSAP31, RPTOR, RPUSD1, RRAD, RRAGA, RRAGC, RRAGC-DT, RRAGD, RRAS2, RRBP1, RRM2, RRP1, RRP12, RRP36, RRP7A, RRP8, RSAD1, RSBN1L, RSF1, RSKR, RSPH6A, RSPO1, RSPRY1, RSRC1, RSRC2,
RSRP1, RTCA, RTEL1-TNFRSF6B, RTF1, RTF2, RTKN, RTL9, RTN2, RTN3, RTN4, RTN4RL2, RTRAF, RTTN, RUBCN, RUFY1, RUFY3, RUNDC1, RUNDC3A, RUNX1T1, RUSC1, RUSC1-AS1, RUSC2, RUSF1, RUSF1-DT, RUVBL1,
RUVBL2, RWDD2B, RWDD3, RWDD3-DT, RXFP3, RXRG, RXYLT1, RYK, RYR3, S100A1, S100A10, S100A11, S100A13, S100A2, S100A4, S100A6, SACK1C, SACM1L, SAE1, SALL1, SALL2, SALL4, SAMD10, SAMD11, SAMD13,
SAMD14, SAMD15, SAMD4A, SAMD4B, SAMD8, SAMM50, SAMTOR, SANBR, SAP30, SAP30-DT, SAP30L, SAP30L-AS1, SAR1A, SARAF, SARM1, SARS1, SART1, SAT1, SAT1-DT, SATB2, SATL1, SAXO1, SAXO2, SAXO3, SAXO4,
SBDS, SBDSP1, SBF2, SBF2-AS1, SBK1, SBNO1, SBNO2, SCAF11, SCAF4, SCAF8, SCAMP2, SCAMP3, SCAMP5, SCAND1, SCAP, SCARNA10, SCARNA13, SCARNA16, SCARNA2, SCD5, SCFD1, SCG2, SCG5, SCML1, SCN1B,
SCN5A, SCN8A, SCN9A, SCNN1A, SCNN1D, SCO2, SCOC, SCP2, SCRIB, SCRN1, SCRN2, SCRT1, SCTR-AS1, SCYL1, SCYL2, SCYL3, SDAD1P1, SDC4, SDCBP, SDF4, SDHAF2, SDHAF4, SDHAP1, SDHAP2, SDHD,
SDK2, SDR39U1, SEC11A, SEC11C, SEC14L1, SEC22A, SEC22B, SEC22C, SEC23A, SEC23A-AS1, SEC24A, SEC24B-AS1, SEC24D, SEC31A, SEC61A1, SEC61A2, SEC61B, SEC61G-DT, SEC63, SEC63P2, SECISBP2, SECISBP2L, SECTM1, SEH1L, SEL1L2,
SEL1L3, SELENOF, SELENOH, SELENOI, SELENOM, SELENOO, SELENOOLP, SELENOS, SELENOT, SELENOW, SEM1, SEMA3B, SEMA3C, SEMA3D, SEMA4A, SEMA4B, SEMA4C, SEMA4D, SEMA4F, SEMA4G, SEMA5A, SEMA5B, SEMA6C, SEMA6D, SEMA7A,
SEMG1, SENP3, SENP5, SENP6, SENP8, SEPHS1, SEPSECS, SEPTIN10, SEPTIN3, SEPTIN4, SEPTIN5, SEPTIN8, SEPTIN9, SEPTIN9-DT, SERBP1, SERINC5, SERP1, SERPINB7, SERPINB8, SERPINE2, SERPINH1, SERPINI1, SERTAD2, SERTAD3, SERTAD3-AS1,
SERTM1, SESN1, SET, SETD1B, SETD5, SETDB1, SETSIP, SEZ6L2, SF1, SF3A1, SF3A3, SF3B2, SF3B4, SFI1, SFPQ, SFR1, SFSWAP, SFT2D2, SFTA1P, SFXN1, SGCZ, SGK1, SGK2, SGK3, SGMS1,
SGMS2, SGO2, SGPL1, SGPP1, SGSH, SGSM3, SGTA, SH2B1, SH2D1B, SH2D3C, SH2D4A, SH2D5, SH2D6, SH2D7, SH3BGR, SH3BP1, SH3BP2, SH3BP4, SH3BP5L, SH3D19, SH3GL1, SH3GL2, SH3GL3, SH3GLB2, SH3PXD2A,
SH3PXD2A-AS1, SH3RF1, SH3RF3, SH3TC1, SH3YL1, SHC1, SHC4, SHCBP1, SHF, SHISA4, SHISA5, SHISAL2A, SHKBP1, SHLD2, SHMT1, SHMT2, SHOC2, SHOX2, SHROOM1, SHROOM2, SHROOM3, SIAH1, SIAH2, SIDT2, SIGMAR1,
SIKE1, SIL1, SIM1, SIM2, SIN3A, SIN3B, SINHCAF, SIPA1, SIPA1L1, SIPA1L3, SIRAL2, SIRT1, SIRT2, SIRT4, SIRT5, SIRT7, SIX1, SIX2, SKIDA1, SKIL, SKP1, SLBP, SLC10A7, SLC12A2, SLC12A2-DT,
SLC12A4, SLC12A5, SLC12A6, SLC13A3, SLC15A4, SLC16A1, SLC16A3, SLC17A5, SLC17A7, SLC18B1, SLC19A1, SLC1A5, SLC20A1, SLC20A2, SLC22A15, SLC22A16, SLC22A17, SLC23A1, SLC23A2, SLC25A1, SLC25A11, SLC25A12, SLC25A13, SLC25A15, SLC25A16,
SLC25A20, SLC25A21, SLC25A23, SLC25A24, SLC25A25, SLC25A36, SLC25A37, SLC25A39, SLC25A40, SLC25A42, SLC25A5, SLC25A5-AS1, SLC26A11, SLC26A2, SLC26A6, SLC27A3, SLC27A4, SLC29A1, SLC29A2, SLC29A3, SLC2A1-DT, SLC2A11, SLC2A13, SLC2A3, SLC2A4RG,
SLC2A5, SLC2A6, SLC2A8, SLC2A9, SLC30A1, SLC30A10, SLC30A7, SLC31A1, SLC33A2, SLC35A3, SLC35A4, SLC35A5, SLC35B1, SLC35B2, SLC35B4, SLC35D1, SLC35D2, SLC35D4, SLC35E3, SLC35E4, SLC35F2, SLC35F6, SLC35G2, SLC35H1, SLC36A4,
SLC37A3, SLC38A10, SLC38A12, SLC38A2, SLC38A2-AS1, SLC38A4-AS1, SLC38A7, SLC39A1, SLC39A10, SLC39A11, SLC39A13, SLC39A13-AS1, SLC39A14, SLC39A3, SLC39A7, SLC39A8, SLC3A2, SLC41A2, SLC43A3, SLC44A1, SLC44A3, SLC44A3-AS1, SLC46A1, SLC46A3, SLC47A1P1,
SLC47A2, SLC48A1, SLC4A10, SLC4A11, SLC4A2, SLC4A3, SLC4A4, SLC4A8, SLC4A8-AS1, SLC50A1, SLC5A3, SLC5A6, SLC60A2P1, SLC61A1, SLC66A3, SLC6A12, SLC6A12-AS1, SLC6A13, SLC6A15, SLC6A16, SLC6A20, SLC6A6, SLC71A3P, SLC7A5P1, SLC7A6,
SLC7A8, SLC8A1, SLC8B1, SLC9A1, SLC9A2, SLC9A3-OT1, SLC9A5, SLC9A6, SLC9A7, SLC9A8, SLC9B2, SLC9D1, SLCO3A1, SLIRP, SLIT2, SLK, SLMAP, SLTM, SLX4, SLX4IP, SLX9, SMAD1, SMAD2, SMAD3, SMAD4,
SMAD5, SMAD6, SMAD7, SMAGP, SMAP1, SMAP2, SMARCA5, SMARCB1, SMARCC1, SMARCC2, SMARCD1, SMARCD2, SMARCD3, SMARCE1, SMC1A, SMC4, SMC5, SMC6, SMCHD1, SMCO2, SMCO4, SMDT1, SMG1P3, SMG1P5, SMG5,
SMG8, SMG9, SMIM10L1, SMIM12, SMIM13, SMIM14, SMIM14-DT, SMIM19, SMIM2-AS1, SMIM20, SMIM29, SMIM43, SMKR1, SMOX, SMPD1, SMPD4, SMPD4BP, SMPDL3B, SMTN, SMU1, SMURF2, SMYD1, SMYD2, SMYD3, SMYD5,
SNAP23, SNAP25-AS1, SNAP47, SNAPC2, SNAPC5, SNAPIN, SNCA, SNCAIP, SNCB, SND1, SNF8, SNHG1, SNHG10, SNHG11, SNHG12, SNHG18, SNHG19, SNHG20, SNHG25, SNHG26, SNHG3, SNHG31, SNHG32, SNHG4, SNHG5,
SNHG8, SNIP1, SNORA13, SNORA16A, SNORA20B, SNORA24, SNORA26, SNORA33, SNORA40B, SNORA50C, SNORA57, SNORA58B, SNORA63E, SNORA64, SNORA66, SNORD100, SNORD101, SNORD104, SNORD105, SNORD116-12, SNORD116-13, SNORD118, SNORD12C, SNORD13, SNORD15A,
SNORD2, SNORD22, SNORD25, SNORD26, SNORD27, SNORD28, SNORD45C, SNORD46, SNORD48, SNORD50B, SNORD52, SNORD54, SNORD55, SNORD58A, SNORD58B, SNORD59A, SNORD60, SNORD65, SNORD96A, SNRK, SNRNP25, SNRPA1, SNRPA1-DT, SNRPB, SNRPD1,
SNRPD2, SNRPE, SNRPEP9, SNTG1, SNU13, SNUPN, SNX1, SNX12, SNX13, SNX14, SNX15, SNX16, SNX19, SNX2, SNX21, SNX24, SNX25, SNX27, SNX29, SNX3, SNX30-DT, SNX33, SNX5, SNX6, SNX7,
SNX8, SOAT1, SOAT2, SOCS2, SOCS5, SOD2, SON, SORBS1, SORBS3, SORT1, SOS2, SOWAHC, SOX18, SOX5, SOX6, SOX9-AS1, SP1, SP3, SP5, SPA17, SPAAR, SPACA9, SPAG1, SPAG4, SPAG5,
SPAG7, SPAG9, SPARC, SPART, SPART-AS1, SPAST, SPATA1, SPATA13, SPATA2, SPATA20, SPATA24, SPATA25, SPATA31D5P, SPATA6, SPATC1L, SPC24, SPCS1, SPCS3, SPDL1, SPECC1, SPECC1-DT, SPECC1L, SPECC1L-ADORA2A, SPEG, SPEN,
SPESP1, SPG11, SPG21, SPHK1, SPHK2, SPI1, SPICP5, SPIDR, SPIN4, SPINDOC, SPINK2, SPINK4, SPIRE1, SPIRE2, SPMAP2L, SPMIP4, SPMIP9, SPO11, SPOCD1, SPOCK1, SPOCK3, SPOPL, SPPL2B, SPPL3, SPR,
SPRED1, SPRED2, SPRED3, SPRING1, SPRY2, SPRY4, SPRYD3, SPRYD7, SPSB3, SPTA1, SPTBN1, SPTBN4, SPTBN5, SPX, SQOR, SQSTM1, SRA1, SRARP, SRCIN1, SRD5A1, SRD5A3-AS1, SREBF1, SRF, SRFBP1, SRGN,
SRI, SRP19, SRP68, SRPK2, SRPRA, SRPRB, SRRD, SRRM1, SRRM2, SRRM2-AS1, SRRM3, SRRT, SRSF1, SRSF11, SRSF2, SRSF4, SRSF5, SRSF6, SRSF9, SRXN1, SS18, SS18L1, SS18L2, SSB, SSBP1,
SSBP2, SSBP3, SSC4D, SSC5D, SSH2, SSH3, SSNA1, SSPN, SSPN-AS1, SSR1P2, SSR3, SSRP1, SSU72, SSU72-AS1, SSX2IP, ST18, ST3GAL1, ST3GAL3, ST3GAL4, ST3GAL5, ST3GAL6, ST6GAL1, ST6GAL2, ST6GALNAC2, ST6GALNAC2P1,
ST6GALNAC4, ST7-AS1, ST7-AS2, ST7-OT4, ST7L, ST8SIA1, STAC, STAG1-DT, STAG2, STAG3, STAG3L3, STAM, STAM-DT, STAM2, STAMBP, STARD13, STARD13-AS, STARD3, STARD3NL, STARD4, STARD5, STARD8, STARD9, STAT1, STAT4-AS1,
STAT5A, STAT5B, STAT6, STAU1, STAU2, STC1, STEAP1, STEAP2, STEAP2-AS1, STEAP3, STIL, STIM1, STIM2, STIM2-AS1, STIMATE, STIMATE-MUSTN1, STIP1, STK10, STK11, STK16, STK17A, STK17B, STK24, STK3, STK32A,
STK32B, STK32C, STK35, STK38, STK4, STK4-DT, STK40, STKLD1, STMN1, STMP1, STN1, STOM, STOML1, STON1, STOX1, STPG1, STPG2, STPG4, STRADA, STRIP2, STRN, STRN4, STT3A, STUB1, STUB1-DT,
STUM, STX16, STX16-NPEPL1, STX17, STX18, STX18-AS1, STX3, STX4, STX5-DT, STX6, STX7, STXBP1, STXBP5-AS1, STXBP6, STYX, SUB1, SUCLA2, SUCLA2-AS1, SUCLG1, SUCLG2, SUCLG2-DT, SUCO, SUFU, SUGCT, SUGP2,
SUGT1P2, SUGT1P3, SUGT1P4-STRA6LP, SUGT1P4-STRA6LP-CCDC180, SULF2, SULT2B1, SULT6B1, SUMF2, SUMO1, SUMO2, SUMO3, SUN1, SUN2, SUN3, SUOX, SUPT16H, SUPT20H, SUPT4H1, SUPT5H, SURF1, SURF2, SURF4, SURF6, SUSD1, SUSD3,
SUSD4, SUSD5, SUZ12, SV2A, SVBP, SVIL, SVIL-AS1, SVIP, SWI5, SWSAP1, SYCE2, SYCE3, SYCP2, SYDE1, SYDE2, SYF2, SYMPK, SYNE1, SYNE2, SYNGAP1, SYNGR3, SYNJ1, SYNJ2, SYNJ2BP, SYNJ2BP-COX16,
SYNM, SYNPO2, SYNRG, SYPL1, SYS1, SYS1-DBNDD2, SYT12, SYT14, SYT5, SYT7, SYTL1, SYTL2, SYVN1, SZRD1, SZT2, TAB1, TADA2A, TADA3, TAF10, TAF12, TAF15, TAF1A, TAF1A-AS1, TAF1B, TAF1C,
TAF3, TAF4, TAF5, TAF6L, TAFA1, TAFA2, TAGLN2, TALDO1, TANC1, TANGO2, TANGO6, TAOK1, TAOK2, TAP1, TAPT1, TAPT1-AS1, TARBP2, TARDBP, TARID, TARS1, TARS2, TARS3, TAS1R1, TAS1R3, TAS2R1,
TASOR2, TATDN1, TATDN2, TBC1D1, TBC1D10A, TBC1D14, TBC1D15, TBC1D17, TBC1D2, TBC1D20, TBC1D22A, TBC1D22B, TBC1D25, TBC1D2B, TBC1D30, TBC1D5, TBC1D8, TBC1D8-AS1, TBC1D8B, TBC1D9, TBC1D9B, TBCA, TBCB, TBCC, TBCCD1,
TBCD, TBKBP1, TBL1X, TBL2, TBX15, TBX18, TBX18-AS1, TBX2, TBX3, TBX6, TBXA2R, TCAF1, TCAM1P, TCEA1, TCEA2, TCEAL9, TCEANC2, TCF12, TCF19, TCF21, TCF4, TCF7, TCF7L1, TCF7L2, TCHH,
TCP1, TCP10L3, TCP11L1, TCP11L2, TCTA, TCTN1, TDH, TDP1, TDP2, TDRD3, TDRD7, TEAD1-AS1, TEAD2, TEAD3, TEAD4, TEC, TECPR2, TEF, TEFM, TEKT3, TEKT4, TELO2, TEN1, TEN1-CDK3, TENM2,
TENM3, TENT2, TENT4A, TENT4B, TENT5A, TENT5C, TENT5C-DT, TENT5D, TEPSIN, TERB1, TERF2, TES, TESMIN, TET2, TET3, TEX10, TEX2, TEX26, TEX26-AS1, TEX261, TEX264, TEX38, TEX41, TEX53, TEX55,
TFAM, TFAP2A, TFAP2C, TFAP4, TFB2M, TFCP2, TFDP2, TFEB, TFF1, TFG, TFPI2, TFPT, TFR2, TG, TGFB1, TGFB1I1, TGFB2, TGFBI, TGFBR2, TGFBR3, TGIF1, TGIF2, TGIF2-RAB5IF, TGM2, TGOLN2,
TGS1, THADA, THAP1, THAP12, THAP3, THBD, THBS1, THBS3, THBS3-AS1, THBS4, THEM4, THEM5, THEM6, THEMIS2, THOC2, THOC5, THOC7, THOP1, THRAP3, THSD1, THSD4, THSD7A, THTPA, TIA1, TIAM1,
TIAM1-AS1, TICAM1, TICAM2, TIFA, TIGAR, TIGD2, TIGD3, TIGD4, TIGD7, TIMELESS, TIMM50, TIMM8A, TIMP2, TIMP3, TINAGL1, TINF2, TIPARP, TIPE2, TIPIN, TIPRL, TJP2, TK2, TKFC, TLCD1, TLCD3A,
TLCD3B, TLCD4, TLCD4-RWDD3, TLCD5, TLDC2, TLE1, TLE1-DT, TLE3, TLE4, TLE5, TLE6, TLK2, TLN1, TLN2, TLR10, TLR5, TM2D2, TM2D3, TM4SF1, TM4SF1-AS1, TM4SF19-AS1, TM4SF4, TM7SF3, TM9SF3, TM9SF4,
TMA7, TMBIM1, TMBIM4, TMBIM6, TMC4, TMC7, TMCC2, TMCO4, TMCO5A, TMCO6, TMED1, TMED2, TMED3, TMED5, TMED7, TMED7-TICAM2, TMEFF1, TMEFF2, TMEM101, TMEM105, TMEM106A, TMEM106B, TMEM106C, TMEM108, TMEM109,
TMEM109-DT, TMEM11, TMEM11-DT, TMEM114, TMEM115, TMEM123, TMEM123-DT, TMEM126A, TMEM127, TMEM128, TMEM131, TMEM131L, TMEM132B, TMEM135, TMEM138, TMEM141, TMEM145, TMEM14A, TMEM14EP, TMEM150A, TMEM156, TMEM160, TMEM161A, TMEM169, TMEM171,
TMEM175, TMEM177, TMEM179B, TMEM182, TMEM183A, TMEM184B, TMEM184C, TMEM185B, TMEM198B, TMEM200B, TMEM201, TMEM208, TMEM214, TMEM217, TMEM219, TMEM222, TMEM223, TMEM230, TMEM231, TMEM237, TMEM243, TMEM245, TMEM248, TMEM25, TMEM254,
TMEM255B, TMEM258, TMEM259, TMEM263, TMEM263-DT, TMEM265, TMEM266, TMEM268, TMEM269, TMEM30A-DT, TMEM33, TMEM37, TMEM38B, TMEM39A, TMEM39B, TMEM41A, TMEM41B, TMEM44, TMEM45A, TMEM50B, TMEM51, TMEM51-AS1, TMEM53, TMEM54, TMEM59,
TMEM59L, TMEM60, TMEM63B, TMEM64, TMEM68, TMEM69, TMEM70, TMEM72-AS1, TMEM79, TMEM80, TMEM86A, TMEM87A, TMEM8B, TMEM91, TMEM92, TMEM97, TMOD1, TMOD2, TMPO, TMPO-AS1, TMPOP2, TMPPE, TMSB15B, TMTC1, TMUB1,
TMX1, TMX3, TMX4, TNC, TNFAIP1, TNFAIP8, TNFRSF10A, TNFRSF10A-DT, TNFRSF10D, TNFRSF11B, TNFRSF12A, TNFRSF19, TNFRSF1A, TNFRSF21, TNFRSF4, TNFRSF8, TNFRSF9, TNFSF13B, TNFSF14, TNFSF9, TNIP1, TNIP2, TNK2, TNKS, TNKS2-DT,
TNNC2, TNNT2, TNP2, TNPO1, TNPO2, TNPO3, TNRC18, TNRC6B, TNRC6C, TNS1, TNS2-AS1, TNS3, TOB1, TOB1-AS1, TOE1, TOGARAM1, TOM1, TOMM22, TOMM40, TOMM40L, TOMM5, TOMM6, TOP1, TOP1MT, TOP2B,
TOP3B, TOP6BL, TOPBP1, TOPORS, TOR1A, TOR1AIP1, TOR1B, TOX2, TP53BP2, TP53I13, TP53I3, TP53INP2, TPBG, TPCN2, TPGS2, TPH2, TPI1, TPI1P2, TPK1, TPM1, TPM2, TPM3, TPRA1, TPRG1, TPRKB,
TPRN, TPST1, TPST2, TPT1, TPTE2-AS1, TPTEP1, TRA2B, TRABD-AS1, TRADD, TRAF1, TRAF3, TRAF3IP2-AS1, TRAF7, TRAFD1, TRAJ47, TRAJ59, TRAJ60, TRAJ7, TRAK2, TRAM1, TRAM1L1, TRAM2, TRAM2-AS1, TRAP1, TRAPPC12,
TRAPPC2, TRAPPC2B, TRAPPC3, TRAPPC5, TRAPPC6B, TRAPPC8, TRAV17, TRAV3, TRAV6, TRAV8-2, TRAV8-6, TRBC1, TRBV12-2, TRBV14, TRBV7-7, TRBV8-1, TRCR1, TRDJ1, TRDMT1, TRERF1, TREX1, TRGV7, TRH, TRIAP1, TRIB1,
TRIB2, TRIM11, TRIM13, TRIM14, TRIM15, TRIM16L, TRIM2, TRIM24, TRIM26, TRIM27, TRIM3, TRIM33, TRIM35, TRIM36, TRIM37, TRIM4, TRIM41, TRIM45, TRIM47, TRIM52, TRIM65, TRIM66, TRIM67, TRIM8, TRIO,
TRIP10, TRIP12, TRIP4, TRIP6, TRMT1, TRMT10B, TRMT112, TRMT44, TRMT6, TRMT61A, TRMT61B, TRMT9B, TRMU, TRNAU1AP, TRNP1, TROAP, TRPC1, TRPC3, TRPM3, TRPM4, TRPS1, TRPV2, TRUB1, TRUB2, TSC1,
TSC22D1, TSC22D1-AS1, TSC22D2, TSC22D4, TSEN34, TSEN54, TSG101, TSGA10, TSHZ2, TSHZ3, TSKU, TSKU-AS1, TSLIG1, TSLIG3C, TSLP, TSN, TSNARE1, TSPAN10, TSPAN14, TSPAN17, TSPAN2, TSPAN3, TSPAN4, TSPAN5, TSPO,
TSPY26P, TSPYL2, TSR2, TSR3, TSSK3, TSTD1, TSTD2, TTBK2, TTC1, TTC13, TTC14, TTC14-DT, TTC16, TTC19, TTC21A, TTC21B, TTC23, TTC23L, TTC23L-AS1, TTC24, TTC29, TTC3, TTC32, TTC36-AS1, TTC38,
TTC39A, TTC39B, TTC39C, TTC39C-AS1, TTC4, TTC41P, TTC5, TTC7A, TTC7B, TTC8, TTC9C, TTF1, TTF2, TTI2, TTK, TTL, TTLL1, TTLL11, TTLL12, TTLL3, TTLL4, TTLL6, TTLL7, TTLL9, TTPAL,
TTYH1, TTYH2, TTYH3, TUBA1A, TUBA1B, TUBA1C, TUBB, TUBB2A, TUBB3, TUBB4B, TUBB6, TUBD1, TUBE1, TUBG1, TUBGCP5, TUBGCP6, TUFM, TUFT1, TULP3, TULP4, TUSC2, TUSC3, TUT1, TUT4, TUT7,
TVP23B, TVP23C, TVP23C-CDRT4, TWF1, TWF2, TWF2-DT, TXLNA, TXLNG, TXN, TXN2, TXNDC12, TXNDC15, TXNDC5, TXNDC9, TXNL4A, TXNRD2, TYK2, TYMS, TYRO3, TYROBP, TYSND1, TYW1, TYW5, TZMP1, U2AF2,
UAP1L1, UBA2, UBA5, UBA52, UBA6, UBA6-DT, UBAC2-AS1, UBALD1, UBALD2, UBAP1, UBAP2, UBAP2L, UBASH3B, UBB, UBC, UBE2A, UBE2C, UBE2D2, UBE2D3, UBE2E1, UBE2E2, UBE2E2-DT, UBE2G1, UBE2G2, UBE2I,
UBE2I-AS1, UBE2J1, UBE2K, UBE2L5, UBE2N, UBE2Q1, UBE2Q2, UBE2QL1, UBE2T, UBE2V1, UBE2V1P6, UBE2V2, UBE2W, UBE2Z, UBE3B, UBE3D, UBE4A, UBE4B, UBIAD1, UBL3, UBL5, UBOX5, UBP1, UBQLN1, UBQLN1-AS1,
UBQLN2, UBQLN4, UBR1, UBR2, UBR3, UBR4, UBTD1, UBTD2, UBTF, UBXN1, UBXN11, UBXN2A, UBXN4, UCHL5, UCK2, UCKL1, UCP2, UEVLD, UFD1, UFD1-AS1, UGDH, UGP2, UHMK1, UHRF1, UIMC1,
ULBP2, ULK2, ULK4, UMODL1, UNC119, UNC13B, UNC13D, UNC50, UNC79, UNG, UNK, UNKL, UNKL-AS1, UPF2, UPP1, UQCC1, UQCC5, UQCC6, UQCR11, UQCRBP3, UQCRFS1, UQCRFS1-DT, UQCRH, UQCRHL, UQCRQ,
URM1, UROD, USB1, USF1, USF2, USH1C, USHBP1, USO1, USP11, USP13, USP15, USP19, USP2, USP2-AS1, USP20, USP21, USP22, USP24, USP25, USP27X, USP27X-DT, USP3-AS1, USP30, USP32, USP32P1,
USP34, USP36, USP37, USP38, USP38-DT, USP39, USP4, USP40, USP41P, USP42, USP45, USP48, USP49, USP5, USP53, USP7, USP8P1, USP9X, USPL1, UTP15, UTP18, UTP25, UTP4, UTS2B, UVRAG,
UVSSA, UXT, VAC14, VAMP1, VAMP3, VAMP4, VAMP5, VAMP8, VANGL1, VANGL2, VAPB, VARS1, VARS2, VASH1, VASH2, VASN, VASP, VAT1, VAX2, VCF1, VCP, VCPIP1, VDAC2, VDAC3, VDR,
VEGFA, VEGFB, VEPH1, VEZF1, VEZT, VGLL4, VHL, VIL1, VIM, VIM-AS1, VIPAS39, VIPR1, VKORC1, VKORC1L1, VMA12, VMA22, VMP1, VOPP1, VPS13A, VPS13B, VPS13C, VPS13D, VPS26B, VPS26C, VPS28,
VPS33A, VPS33B, VPS33B-DT, VPS35, VPS36, VPS37B, VPS37C, VPS37D, VPS39, VPS41, VPS45, VPS4A, VPS50, VPS51, VPS72, VPS8, VRK2, VRK3, VSIG10, VSIR, VSTM2A, VSTM2L, VSTM5, VTA1, VTN,
VTRNA1-1, VTRNA1-2, VTRNA1-3, VWA3B, VWA5B2, VWA8, VWA8-AS1, WAC, WAPL, WAPL-DT, WASHC3, WASHC4, WASL, WASL-DT, WBP1, WBP2, WBP2NL, WBP4, WDCP, WDFY2, WDR12, WDR18, WDR19, WDR20, WDR24,
WDR26, WDR3, WDR31, WDR36, WDR37, WDR38, WDR4, WDR43, WDR45, WDR45B, WDR48, WDR5, WDR53, WDR54, WDR59, WDR73, WDR74, WDR77, WDR82, WDR83, WDR87, WDR89, WDR90, WDR91, WDSUB1,
WEE1, WEE2-AS1, WFDC1, WFDC11, WFDC2, WFDC3, WFDC5, WHR1, WHRN, WIPF2, WIPI2, WIZ, WLS, WNK1, WNK3, WNT10A, WNT10B, WNT2, WNT4, WNT5B, WSB2, WT1, WT1-AS, WTAP, WTAPP1,
WWC1, WWOX, WWP1, WWP2, XBP1, XIRP2, XKR4, XKR6, XKR9, XPA, XPNPEP3, XPO1, XPO4, XPO5, XPO6, XPOT, XRCC1, XRCC2, XRCC3, XRCC5, XRCC6, XRN1, XRN2, XRRA1, XTBD1,
XXYLT1, XYLT2, YAE1-DT, YAF2, YAP1, YAP1-DT, YARS1, YARS2, YBEY, YBX1, YBX3, YEATS2, YEATS4, YES1, YIF1A, YIF1B, YIPF1, YIPF3, YJU2B, YKT6, YLPM1, YME1L1, YPEL1, YRDC, YTHDC1,
YWHAB, YWHAQ, YWHAZ, Y_RNA, Z82244.2, Z93241.1, Z93930.2, Z97653.1, Z99943.1, ZAR1L, ZBED4, ZBED5-AS1, ZBED6, ZBED8, ZBED8L, ZBTB1, ZBTB11, ZBTB11-AS1, ZBTB14, ZBTB17, ZBTB20, ZBTB21, ZBTB22, ZBTB25, ZBTB26,
ZBTB35, ZBTB37, ZBTB38, ZBTB39, ZBTB4, ZBTB45, ZBTB46, ZBTB47, ZBTB5, ZBTB7A, ZBTB7B, ZBTB7C, ZC2HC1A, ZC2HC1C, ZC3H10, ZC3H13, ZC3H14, ZC3H18, ZC3H3, ZC3H4, ZC3H6, ZC3H7A, ZC3H7B, ZC3HAV1, ZC3HAV1L,
ZCCHC14, ZCCHC2, ZCCHC24, ZCCHC4, ZCCHC7, ZCCHC8, ZCCHC9, ZCRB1, ZCWPW1, ZDHHC1, ZDHHC12, ZDHHC16, ZDHHC17, ZDHHC18, ZDHHC20, ZDHHC23, ZDHHC3, ZDHHC4, ZDHHC7, ZEB1, ZEB1-AS1, ZEB2, ZER1, ZFAND1, ZFAND2A,
ZFAND2A-DT, ZFAND2B, ZFAND3, ZFAND3-DT, ZFAND4, ZFAND5, ZFAND6, ZFAS1, ZFHX2, ZFHX3, ZFHX4, ZFP1, ZFP14, ZFP28, ZFP28-DT, ZFP36L1, ZFP36L2, ZFP62, ZFP64, ZFP69, ZFP69B, ZFP90, ZFPL1, ZFTRAF1, ZFX-AS1,
ZFYVE1, ZFYVE16, ZFYVE21, ZFYVE27, ZFYVE9, ZGPAT, ZHX3, ZKSCAN4, ZKSCAN7, ZMAT2, ZMAT3, ZMIZ1, ZMIZ1-AS1, ZMIZ2, ZMYM2, ZMYM4, ZMYND12, ZMYND8, ZNF114, ZNF132, ZNF136, ZNF140, ZNF141, ZNF142, ZNF143,
ZNF143-AS1, ZNF148, ZNF16, ZNF160, ZNF174, ZNF175, ZNF18, ZNF181, ZNF184, ZNF189, ZNF202, ZNF205, ZNF211, ZNF212, ZNF213, ZNF213-AS1, ZNF217, ZNF22-AS1, ZNF221, ZNF223, ZNF227, ZNF23, ZNF232, ZNF232-AS1, ZNF239,
ZNF248, ZNF25, ZNF25-DT, ZNF251, ZNF256, ZNF263, ZNF264, ZNF267, ZNF271P, ZNF274, ZNF276-AS1, ZNF277, ZNF280D, ZNF286A, ZNF287, ZNF292, ZNF295-AS1, ZNF3, ZNF302, ZNF304, ZNF317, ZNF318, ZNF319, ZNF32, ZNF322,
ZNF324, ZNF329, ZNF333, ZNF335, ZNF34, ZNF341-AS1, ZNF343, ZNF346, ZNF350, ZNF354A, ZNF354B, ZNF354C, ZNF358, ZNF362, ZNF365, ZNF367, ZNF37BP, ZNF384, ZNF385A, ZNF385C, ZNF391, ZNF395, ZNF398, ZNF408, ZNF41,
ZNF410, ZNF414, ZNF417, ZNF420, ZNF425, ZNF428, ZNF43, ZNF432, ZNF436, ZNF436-AS1, ZNF438, ZNF445, ZNF446, ZNF449, ZNF451, ZNF461, ZNF462, ZNF470, ZNF470-DT, ZNF471, ZNF483, ZNF488, ZNF497, ZNF500, ZNF501,
ZNF503, ZNF503-AS2, ZNF507, ZNF510, ZNF512, ZNF512B, ZNF513, ZNF514, ZNF517, ZNF524, ZNF527, ZNF529, ZNF534, ZNF541, ZNF544, ZNF547, ZNF549, ZNF552, ZNF554, ZNF557, ZNF565, ZNF566, ZNF566-AS1, ZNF567, ZNF568,
ZNF580, ZNF581, ZNF584, ZNF585A, ZNF586, ZNF589, ZNF592, ZNF593, ZNF605, ZNF606, ZNF606-AS1, ZNF609, ZNF611, ZNF614, ZNF616, ZNF618, ZNF622, ZNF623, ZNF628, ZNF629, ZNF638, ZNF639, ZNF641, ZNF644, ZNF646,
ZNF652-AS1, ZNF653, ZNF654, ZNF655, ZNF664, ZNF667, ZNF667-AS1, ZNF668, ZNF672, ZNF675, ZNF684, ZNF687, ZNF687-AS1, ZNF688, ZNF689, ZNF691, ZNF691-DT, ZNF692, ZNF692-DT, ZNF696, ZNF706, ZNF71, ZNF710, ZNF717, ZNF74,
ZNF75A, ZNF75D, ZNF767P, ZNF768, ZNF771, ZNF774, ZNF775, ZNF776, ZNF782, ZNF783, ZNF785, ZNF786, ZNF808, ZNF818P, ZNF821, ZNF823, ZNF829, ZNF83, ZNF837, ZNF839, ZNF84, ZNF84-DT, ZNF845, ZNF852, ZNF860,
ZNF865, ZNF875, ZNF879, ZNFX1, ZNHIT1, ZNHIT2, ZNHIT3, ZNRF1, ZNRF2, ZNRF3-AS1, ZP1, ZPBP, ZSCAN16-AS1, ZSCAN18, ZSCAN2, ZSCAN20, ZSCAN21, ZSCAN22, ZSCAN26, ZSCAN30, ZSCAN32, ZSCAN9, ZSWIM3, ZSWIM4, ZSWIM7,
ZSWIM8, ZSWIM9, ZW10, ZWILCH, ZYG11B, ZZZ3

Factor: ERCC6 (ERCC excision repair 6, chromatin remodeling factor)
